TBX4
Homo sapiens, Harmonizome dataset JASPAR Predicted Human Transcription Factor Targets 2025

T-box 4. This gene is a member of a phylogenetically conserved family of genes that share a common DNA-binding domain, the T-box. T-box genes encode transcription factors involved in the regulation of developmental processes. This gene is the human homolog of mouse Tbx4, which is closely linked to Tbx2 on mouse chromosome 11. Similarly this gene, like TBX2, maps to human chromosome 17. Expression studies in mouse and chicken show that Tbx4 is expressed in developing hindlimb, but not in forelimb buds, suggesting a role for this gene in regulating limb development and specification of limb identity. [provided by RefSeq, Jul 2008] (NCBI Entrez Gene Database, 9496)

Link: https://ncbi.nlm.nih.gov/gene/9496
Set type: transcription factor
Association: target gene-transcription factor associations predicted using known transcription factor binding site motifs
Measurement: association by computational motif search

Genes (2439):
SYCE3 CSF2RA H4C15 TCP10L GRK1 RUNDC3B SLC39A13-AS1 EPS8L2 QTGAL TICAM1 H3C7 CYB5A CHGA PLPPR2 SASH3 H2BC4 TRIM6-TRIM34 PTTG1IP ZP4 MEST KRTAP5-7 SLC38A1 SPDYE8 PAGE4 IRF7
ALG1L2 PDE4C EPX SDSL RBAK-RBAKDN AKR1C1 SMOX TBC1D25 OR1N1 KLC3 CRELD2 SOAT2 GALNT8 DCLRE1B MUC1 GYPE PAX2 CDK10 DAG1 HOOK2 MOBP PAPOLG KRTAP2-2 ASMT OR7D4
TCEAL6 VCL IL36B CCL19 MRPL35 LACRT MUCL3 RNF138 VNN1 GPR52 EIF5AL1 LYPLA2 GAGE12C GAGE1 GAGE13 GAGE12H GAGE12D GAGE12E GAGE12F GAGE12G GAGE2E GAGE2A SLC1A6 SOX13 CHST11
MYH16 MINDY1 PRUNE1 STING1 IL3RA TAF11L7 CSTB LACTBL1 SLC6A4 IL6R OR13C5 PDE8B CLTRN ALG12 INSC CDH15 SLC25A31 CD27 SLN RNASE7 ZNF701 HEATR9 GRK2 LMAN2 DENND3
IKBKB C4B C4A DRC3 OR10G3 GZMM SLC61A1 VCX3B ZG16 LRIG1 ECRG4 AGA-DT NSD2 ZNF30 UGP2 CYP4Z1 ATP6AP2 CUL9 GOLGA4 DCANP1 NPNT DHDDS TANGO6 PIKFYVE EPAS1
HMGCS2 UBE2Z RNF223 IL22RA2 C5AR2 ANKLE1 SRFBP1 MCEMP1 ASIC1 SIRPD GPR25 RUNDC3A ZNF282 KLHL6 SULT6B1 NUDT19 GOLGA7B DYRK2 RTP5 DNAJB8 MEX3C B4GALNT2 PTPRF EXO5 ARID3A
KCNV1 APOBEC3G CFAP97D2 OR52E2 CWF19L2 ZNF660 AKAP14 SPMIP9 CLPP ZNF865 POLR1H STYXL2 DCTN6 SLC4A3 MOGAT3 PDE6B MCM7 DDX3Y GPRIN1 TRAPPC2L KRT7 CIMIP2A SCN4A FAM110A BECN2
CORO1A SPRR1A PAM16 TMPRSS4 GUCA2B RNF125 ANKRD37 OR13C2 CD163L1 SCP2D1 SLC19A1 FCRL1 TSPAN16 PNKD RPL10A KLHL27 SRCAP LNX2 SLC25A15 NME1-NME2 SLC27A4 C5AR1 SSR4 CEP295NL FAM240A
WTAP LDHD TBC1D19 SIGLEC16 SFXN5 NTNG2 TMEM225B METTL13 TSSK4 PRAMEF26 TAF11L6 TAF11L4 ZNF730 NCF1 PRAMEF33 ITM2C PROC TCF7L2 LRP10 OR2C3 KRTAP13-1 DDX10 ACHE GABPA CDHR5
NUDT5 SCEL ADH1C MRPL33 ZNF761 EVC CUL1 MIGA2 SPINK5 UNC13D HNRNPCL4 TFAP2C MRPL19 GNAI3 ZEB1 SPINT4 CACUL1 SERPINB13 TESK1 RPS26 GCNT1 SIRAL2 RRAD CCL17 NAA11
SCGB1A1 IFT43 SERPINA9 CIART LRRC34 FMNL2 SLPI FMC1-LUC7L2 TMEM154 SLC6A20 OR10T2 SAA2 CPA4 COX4I1 NDUFAB1 TMSB4X RAB18 ECHS1 SPINK13 PGAP1 S100A2 ENTPD7 DUT-AS1 ITGA6 PCDHA6
NF1 TMEM35A VWF PRPF38B AZIN2 TTF2 TOM1L2 TSR2 WDR76 TXNL1 COLEC10 SBK1 HAS3 NPS NDUFB2 TMEM80 RDH13 TGFB1I1 VDAC2 ACOD1 PPT2 MAP2K6 CCDC182 RNF8 C1QTNF1
VCX TANK GUCA1ANB-GUCA1A FBF1 SLC12A9 SEC14L5 ARPP21 PCDHGA7 BNIPL HMGCL SPHKAP SFXN3 IRAK3 OR52E5 CEMP1 HIF3A OR10H3 CTPS1 PORCN USP30 MOGAT2 PLA2G4B RPL3L ZCCHC7 PKN2
CD22 HS6ST3 MEA1 RASSF3 SHMT2 CXXC5 FGD2 ATP10D RPP21 APBA2 RGS8 CYFIP2 ATCAY MTMR14 LNCOG SPDYE14 PJA1 ZCCHC4 AQP8 SPATS2L XAGE1A PCNX1 TMEM270 TMED5 GPR148
TNIP1 FERMT3 LBHD2 PSEN1 XKR9 NUDCD1 TEX51 WDR64 PLPP6 PPP1R1C RTN4R ODF4 CELF5 FOXD4L3 HNRNPM MAGEA2B MTPAP CYGB CHORDC1 DGKQ ENTPD3 FCRL3 IQUB COX8A POLD3
CCT2 DNPEP RCC1 RARRES1 TACC2 HSPB8 FCSK GAGE12J KRTAP5-2 MTMR1 OR51G1 MASP2 NSUN3 TFR2 WDR43 SLAMF9 CLEC17A DNAJB12 SEMA4A UNC93A AMOTL2 HNRNPH3 METAP2 CDCA3 AOX1
SSB DCAF7 BFSP2 TMED8 SAMD15 SACK1H GNAI2 GAS2L1 LGALS9 PRELP GML ZNF805 CYP24A1 NICOL1 CCDC66 ZNF483 PLEKHH2 CTF1 BCL2L13 SOAT1 PTPRJ PILRB GLI3 NAA40 ADAM32
ZNF74 CA6 ZNF479 PXYLP1 PSG8 APOL5 FA2H STEAP3 MLANA HELLS UBL4B PGM5 SLC44A5 LTA EHD2 PKN1 DHTKD1 CD300LD EDN3 CFAP73 OR1J1 ZACN WNT8B NDUFV1 HOOK3
SERPINF1 MT1HL1 GABRP USP5 OR5B21 TIRAP FANCG LEMD3 TMEM236 GNG14 HPR KRTAP21-1 COX4I2 SYNE2 FARP1 OR5P2 DDX39B OR2D2 TIPIN MAMSTR ZNF490 MIA3 DEFB136 LYZ MAGEC1
VTCN1 FECH TINAG PKHD1L1 DRAM1 MAGEC3 ERCC1 GTF2I CAPN1 PRAMEF20 PAIP1 OR2M7 CCDC117 ARK2C G3BP2 CIB3 CNKSR1 FCAMR CLIP1 KCNMB3 AP1M2 MRPL43 RPS3 UCP3 DPEP2
CD19 ALPP CLEC18C SOS1 RGS14 DPEP2NB COASY GINS4 EXOSC4 IKBKE GAD1 FBXL7 FCN2 FOXD4L1 GFRA1 TAC1 FDPS ZBED2 CNTLN SNX20 KRT39 SERPINB7 CCR7 STMN4 SRRM3
QTRT1 PSG6 NRDE2 OR12D3 ELF5 REXO2 EIPR1 OR1S2 ACTN2 MRGPRE P2RY8 LSMEM2 TTC39A HOMER2 LYZL2 ANO9 NMRK2 CPLANE2 MAGEA1 BOLA2B B3GALT5 CRB3 GGT6 CALCOCO1 COL27A1
FZR1 DDB2 ACP5 KDELR2 ATP5MF ATP5MF-PTCD1 IL1B RFPL1 SOFU1 SPDYE13 GJB5 KIAA0040 PNPLA6 LYRM4 DAND5 PTCH2 SYSRN ARHGEF18 COPG1 GAPDHS GNPAT FSAF1 ZNF574 SYP POLR2F
OR10S1 CASP12 KIAA0232 RSPH3 TPGS1 FUBP3 ZNF121 HSPD1 BCHE CTSL TAF11L3 FBXO6 COL13A1 AAMP SULT1C4 C1QTNF4 PRCP SLC26A9 CALCB ZNF267 PADI4 PABIR3 RITA1 EXOSC10 NPBWR2
RNF11 PARVG TMEM174 FAM131A WDTC1 SNX10 RNFT1 AGFG2 NFKBIB KCNE1 POLR1D ARHGAP42 CYP2C18 DNAJC5B STPG3 LCT COMMD3-BMI1 OSGIN1 IL9R NOMO3 NOMO1 PLS1 SLC25A28 DHX34 OTULIN-DT
ZNF276 CLPS MVK OXT SLC5A11 RNF185 LITAF RCSD1 ARF3 EPN3 SQOR NPIPA8 IL18 SLC16A5 SCYGR1 OVCH1 APOM DES CDX1 SRL PODN GNAI1 ACTR6 KCNA2 NAPSA
KRABD2 TGDS SLC23A3 DNAH12 APPBP2 EPHX4 KCNAB2 TMEM207 PLCG2 KRT83 TRIM26 KCNJ18 SWAP70 MTMR9 DGAT2 OR10R2 DRD2 EFNA3 BBOX1 ATP6V1G3 ANKRD2 TCAP LLPH POC1B-GALNT4 NPC1L1
KIN MED30 CCDC25 BCL2L2 IGSF9 TTPAL HSP90AB1 SHBG SMTN KCNK16 PALD1 FAM181A MCF2L ZBTB44 FYCO1 SCYGR3 NANOS3 PARD3B HOXD9 TBC1D26 RPS27A SLC4A1 MUTYH TAF11L2 TRAF3IP3
TMCO5A EDRF1 DCDC2B CWF19L1 ATF5 SLCO1B1 TTPA SEM1 SEH1L CHRNB3 FABP6 THOC2 TMED7-TICAM2 RIPK3 SGCA OR52E8 NTMT2 SPRR1B THAP3 MTG2 RBMS2 GALNT3 PAGE2 ZNF175 CAVIN3
DKK2 CIROZ PTGES2 REM2 KREMEN1 OR6C2 ARHGAP15 DNAH6 ASS1 LY6G6C SLC48A1 NLRP3 NDST1 KLK10 RELB NPSR1 KRTAP11-1 SNX3 SOCS5 VMA21 ATP6V0D2 MYL4 DYNAP TLR3 SYNDIG1
TCP11L2 CHID1 FAM240B SLC45A4 PDK3 LRRIQ4 REC114 PCDHGC4 H2AC11 PSMC1 CIMIP2C EGF TTLL10 OR4C46 CCL28 FOXR1 JARID2 NAT9 GLP1R DIDO1 TGFBR3L SLC7A11 EPC2 TEKTIP1 TRIT1
CHURC1-FNTB AMY1B PFDN5 CALCRL TDRD1 LAIR2 TENT5D ASB14 TRIM42 KLB EIF3I ATP23 PPIP5K2 GIN1 KTN1 TBC1D3G OR6J1 TASOR2 TCEAL9 PRKCA ACSM4 SLC7A8 GPR50 FLRT3 CAPNS2
MRPL10 DHRS4L2 TTC22 JADE1 MYPOP THOC3 NHLRC1 PDHB CDK12 LPIN1 SPDYE11 SPDYE17 SPDYE12 EXO1 HNF1A GZMH TUBB8B TMPRSS11B BICC1 CEACAM19 TCF21 CKAP4 DEFB106A SNTB1 MRPS21
PRRX1 CMTR1 STXBP5L CSNK1A1L IL4 SH3RF2 CFAP44 THSD7A C1QTNF9B PMS1 SLC39A1 CLNK KRTAP19-6 MFAP1 SLC11A2 DMAP1 FAM156B SCGB1C2 NRN1 TINAGL1 PET117 ZNF593OS DPH5 SYNGR2 TOR4A
CYB5B REST SMPD1 TOP1MT CCL4L2 CCDC74A KCNH8 HTR3A CD300LB RGPD6 HCK ERICH1 RAD51D CLPSL1 MFAP5 UPF1 ENTHD1 TMEM213 DAPP1 G6PC3 ZFHX2 ZNF169 SERPINF2 FGFRL1 CTRL
APOC1 CTNS EIF3B SHPK TMEM191C RNF151 PDCD6 SPDYE6 FCGRT GBP6 HSBP1L1 PNLDC1 GRIN3B ZNF317 LIMK1 TRIM48 CDHR2 RPL27A TRIM66 OR51L1 TTC5 XKR8 CBARP TMEM72 HVCN1
FFAR2 CCDC9 RAD54L MAP3K3 IFITM3 LRIF1 TRPV2 PTPRE BANF2 RANGRF MGA OPTN LAPTM4B ADGRE5 CCDC160 SARNP OR2A7 TLCD4-RWDD3 PTPN1 DDX27 MYLK3 IVD MS4A2 SIK2 HSPA4L
SRRT PLIN4 ZNF420 DNAH14 RNF144A CLDN4 ASIC2 HMOX1 FIGLA PHOX2B IL17B BTBD8 OR14A16 GFI1B BACC1 TLCD1 NLRX1 EXD1 RPS3A KDM4C NFKB1 WFDC2 CBLIF RASSF7 CALML3
BATF2 ZNF501 HPSE P2RY13 ESR1 ATOH8 PLA2G4F MAPK15 ITPRIPL1 ZNF202 CELA3B FUT2 S1PR1 OR2T8 CERS4 HRH2 MLIP CHRND IGSF22 DNAJC24 DCDC1 KLF5 ZBP1 PICK1 CRK
SPRYD7 OASL IL2RA CCDC144A TNRC6A ZNF273 GNB5 NPRL3 SLC25A45 TMEM128 CSNK2A2 LMNTD1 RNF10 PFKFB1 MORN3 MIA ATP6V0B SPACA4 GIPR MICB FBXL15 MLH3 NUCB1 PLEKHF2 ZNF572
ANO5 TPSAB1 SNRPD3 GUCD1 BEST2 CCNB2 PEAK3 CD160 TESMIN MRFAP1L2 LAG3 KRTAP5-1 CPNE1 POLR1A SPINK4 ZNF429 CLMP PAFAH2 TSG101 GCGR ROPN1 OR2A42 TNN CRNN CTTNBP2
HAT1 ANLN ZBTB46 BRSK1 ZSWIM1 RBP7 ARHGEF4 NPIPB5 GCNT3 SERPINA2 LACTB2 TUBA8 CNPY3 SNRNP70 EPHB1 MOCS1 CLEC4A SERPINA7 RAP1A GMEB2 SVOPL MAGEE2 MUC17 STK4 SCN7A
EFCAB10 TGIF1 SYN1 CLDN9 TLCD4 ERGIC3 PITHD1 ZNF395 RAET1L LGALS13 CABP5 APOC4 LARP1 IQCK TERF2 UBA52 MFSD1 TMEM109 ST3GAL5 GPHA2 FRMD8 LINGO2 MED18 ATP6AP1 WDR53
ALKBH5 DARS1 DNHD1 SLAMF8 EIF3C BBLN FAIM GAB2 ZNF776 DLG1 SPSB4 CNTD1 COA3 MZB1 SCN2A DBNL XAGE5 GPR142 IL17C CERKL NEUROD1 CNPY1 GPAT3 DGAT2L6 CLDN8
MYO15B TRIM72 LRRC52 SCYGR2 MSGN1 LRR1 TRNP1 GPR32 CD300C PAPSS2 STUM SLC25A23 VPS11 ABCG4 PRKCZ ZNF212 SPACA5 STK24 ATP13A2 FOXA2 IDUA ZBTB16 PFDN4 NPAS1 SMAGP
SUSD3 NUDT10 DNAJB13 TBX10 OR56A4 THEMIS2 OR5J2 FBXL2 NELFCD NUDT1 MRM2 OR5I1 PLA2G1B SMIM35 FBXL6 KLK8 OXSM DPPA4 FAM236A WNT5B TTC24 FOXB1 TSPAN15 NPIPB15 ZNF853
CLDN6 SELENOW SLC29A3 PTBP1 DRP2 OR8U3 GABRR1 SRP68 ENO2 ATP6V0C CDRT15L2 VAMP5 RBM10 OR52B2 ZNF446 FAM180B EVI5L PRSS8 MGST2 TRAPPC9 DNAJC6 RRP1B ACR ACRBP TOR1B
SLC25A17 PSG4 DOCK3 KDELR3 FAM237A KRTAP20-1 ZNF80 CLDN22 KRTAP27-1 UGT2A1 IGFL4 CA8 TACR1 CCDC61 IQCN BDH1 CTU1 NFIX OR6X1 MCUB EEF1E1 GPR18 LRBA GJA1 ARL11
SPATA17 CADPS ADCY2 KRTAP13-3 PCOLCE ODF1 LIN9 USP48 OR4D11 COL6A2 ZNF33A CXXC4 KIR3DL3 GRIK4 GMDS RFXAP LZTS3 CD40 CREM DDX60L CUL2 FAM234A CHIT1 RPA4 DNAH3
STAM SYMPK WIPI2 OPRM1 ADPRHL1 ZNF852 GRAMD1A DOC2A TSPEAR APOL1 NR4A1 FRMPD4 DDA1 HM13 UBR7 DEPDC7 GON7 CD320 REP15 BNIP3L CRPPA TMEM25 SMPDL3B KIF4A MAL2
ELAC1 MRPL16 CPLANE1 TPRA1 MARCHF5 AVIL GP6 OR6C65 ZNF646 ZNF668 SPINK7 RNF123 SLC22A9 TMPRSS11D AIMP1 CALML5 SLC37A3 RAB19 EBLN2 DAGLB GUCA2A TEX13A DDX43 ESPL1 PPIL2
OGFR SRP19 STARD6 H2BW2 STX16 SLC9A8 ZSWIM9 VSIG8 GIPC1 ELK4 SNX21 TNNC2 RAB15 SLC2A7 ITGA4 TC2N COX6A2 PARPBP NUP37 ACSM5 FADS6 AXIN2 ANKRD12 PLCB4 SCYGR8
ALPK3 RRM1 SEL1L2 ALCAM H2BK1 CD300A TEX13D SSBP1 RIOK1 MUSK UQCRHL FAM90A26 TTR WFIKKN2 CTAG1A PPM1E POPDC3 SMIM10L2B ETFBKMT RHBDD2 UBE2L5 ITPA DBH APOBR DDTL
CMBL NINJ2 GCLC APEX2 CIMIP7 OLFM4 CBFA2T2 AIFM3 SPACDR NLRP8 PRR19 TMEM91 ADAMTS18 VPS72 CTRB1 TRIM28 TATDN2 SPTSSB CABYR EGFL6 ZNF613 SLC22A24 RHOBTB1 SULT1B1 ZNF439
UGT1A4 LOC100288966 IST1 ZNF770 MT1B MRPS27 ZMYND15 OSBPL6 TMEM120B SPRR2B EIF5 GPR174 SERPINB10 THRSP LIN37 BCAT2 CFAP418 TMEM144 GAGE12B OR51I1 MAGEA8 SDCBP2 VAC14 DCK ANKRD6
CSRP1 MLPH MAP2K1 MUC3B PALM KRT86 SLC71A2 DBX2 FOXK2 DDX59-AS1 ZNF69 ICAM2 PARP10 GALNT17 XRCC1 FBXO43 EPHB4 TSSC4 TIMM10B ARFIP2 FHAD1 ACY1 PRSS58 TMEM89 ABHD14B
HEATR6 MSI2 MEF2D KIF15 IGLL5 CCDC30 CD200 GP2 PCDHAC1 MRAP TMEM150B TAF11L14 ALDH1A2 PWP2 FAM32A TMEM190 DHFR2 ADM2 OR2AG1 ADGRA2 ZNF23 PGAP3 TXNL4B MAN2C1 MFF
CPSF2 PTCH1 HSD11B2 SLC25A20 OR3A3 TM4SF19 RAB3IL1 RAB4B OR13C9 B3GNT5 RPS4Y2 UPK3B ABHD4 LAMC3 OPALIN TCN1 HACD4 HYLS1 TM7SF2 KLKB1 SLC38A3 TMPRSS9 TRNAU1AP GAGE10 ARID5A
OR2T7 TRIB3 SPEM1 IFIT1 ZBTB48 TCF7L1 RHOC CCSER2 VWA5B2 ZNF165 OXSR1 SLFN12 SLC39A13 CFB IMPACT NOLC1 SAGE1 DLC1 RAET1E ADAMTS16 PRR20G TMEM231 ZNF804B ZNF780A AKR1A1
CEBPB BIRC5 IL1R2 SIPA1 DNAAF3 STON1-GTF2A1L PAWR ARHGEF39 RECQL5 CDH24 AMT E2F4 ACYP2 SYNGAP1 MAD2L1 NUP214 ZBTB32 ANKRD66 ARHGEF15 SLC8A2 NR2F1 KCNK12 SH2D3C DRC7 SELPLG
VSIG2 CH25H MPV17 SPNS2 PRB2 ARL6IP4 CKM DHFR ARG2 EFNA2 CLEC4C RNF148 PALS2 KCNN4 TXNRD2 EXD2 SLC13A2 TEX30 GGNBP2 OR1M1 JMJD7 JMJD7-PLA2G4B LILRA2 USP37 HTR1E
RRP36 RPL17-C18orf32 TTYH1 PPM1M UBE2D4 URGCP RNF17 ZNF358 FAM167B RCAN1 CENPVL3 CENPVL2 GHRHR EEF1AKMT4-ECE2 GBP5 PRX TECPR1 DAZAP2 AK4 DNAJC15 GNG10 OR5F1 MYO5C KRTAP17-1 NPEPL1
ZNF467 HDAC7 GLYAT RGS9BP GOLGA6L2 NCR1 ARK2N SPMAP1 PPARD FGA DPRX MMACHC POLM SIGMAR1 ISG20L2 CCDC62 GP1BA MDN1 LUC7L3 CYB561A3 MKRN2 CALM3 CSPG4 RIPK1 RASGRP1
WDR73 MACROD2 IZUMO2 OLFML2A KIAA1143 DSPP CHMP4B FITM2 PCGF5 NOL12 TMIGD2 STAP1 KLF2 MAP2K5-DT CUL5 TIMP4 PSMA4 PLA2G4C GPIHBP1 CLEC18A CRB2 ACTR3B TMOD4 RPL35A RAET1G
TAC3 SFXN4 STK33 NGFR CIC B3GNT3 UGT1A5 PSTK SLC1A3 ZNF385D MED6 TRIM49D2 TMEM178A ZNF844 RASGRP3 DNAJC30 BUD23 NAPG NUAK2 FAM124A RUBCN PECR ATP5MGL TMEM169 ANKRD46
TPRN WNK2 KRTAP21-2 CDC6 SH2D3A OR2G2 ERCC3 C1S FAAP20 SNRNP40 LEKR1 POLR2D CCNY MAPT TBX19 RUNX1 SLC22A25 ARHGEF17 KIF5C TAS2R1 GALNT18 SPEM3 OVGP1 ABCB1 DBF4B
ZPLD1 ZNF540 MGST3 PPIL3 BRD9 TRIP13 KRABD1 STRIT1 XKR5 DMXL1 WDR5 ITIH1 RUFY1 EVPL TNFAIP3 PPFIA3 PDHA2 WSB2 SCYGR4 ZNF184 ARGFX SLC25A27 CYP39A1 PDIA2 HS3ST4
ATG4C HTR3C HAUS8 BCDIN3D CDC20B KLF7 IQCF3 MPZL1 FERMT2 G2E3 ZNFX1 MANBAL CCDC22 ARHGAP31 RASGEF1B PLIN5 XTBD1 NEK11 MED27 OR4E1 CDY1B CDY2B PSME1 PRSS23 VGF
TUBA4B SLC37A2 EDEM2 AVL9 CCDC88B FAM149A ST20-MTHFS TSGA13 PIGG MYB OR2B8 WFDC3 DNTTIP1 LRP8 TMEM252 GET3 HOOK1 MRC1 ATP5F1C LYRM1 STX4 NIT2 RPRD2 NFS1 ROMO1
RFX6 PROP1 IKZF4 DEGS1 ZNF257 CMTM1 MAGEB6B PFN3 CCDC83 SENP2 CRYBG1 XYLB TMEM179 LMOD3 ETS1 PTGDR PRKD2 LCE1A MMP1 TNS2 OOSP4A TRAPPC1 CNTROB LRRC47 ELMO2
ARRDC2 PILRA SMIM47 OIP5 PLEKHG4B SH3GL3 FOXD4L4 APOE TEX13B NDNF ARL4A KRT82 SPATC1 ELP3 SEC14L3 EIF3L MKKS PDZD7 KIAA0586 SIAH1 SHCBP1L FOCAD KRTAP19-2 PTCD1 SP6
USP32 ATP6V1H PDE1B PLEKHG6 PRAMEF15 KRT6A UBE2E1 APOC3 EIF3CL CEACAM21 XCL1 NRP1 CCDC93 COX14 OR51F1 ZBTB33 IL27 FCRL6 PER2 OR13H1 COX7B GREB1L SGPP2 ST6GALNAC5 OR4M2B
DUOX1 CP IL22RA1 MYO3B VGLL4 OR3A1 SLC25A35 CCL24 SLC35B4 KIAA1958 USP17L7 SNRPA ASAH2B PLEK ZNF101 OPA3 GPR26 TUBGCP4 HPDL MS4A4A ZNF790 OR51V1 OR52B6 RNF4 OR7G1
SHLD2 IRF2-DT CHODL MPC2 ANXA8L1 COL20A1 ANXA7 KIF25 PLEKHF1 LCE1B TCHHL1 SPATA46 STK31 MKS1 CROCC2 OCSTAMP TMEM138 PSORS1C1 MEIG1 GKN1 DPP9 KIR3DL2 LRRN3 TAF11L13 F2RL2
CAPN10 GOLGA6L24 GOLGA6L26 DHRS7 FAM90A1 SCHIP1 SLC23A1 SLC7A6 DCN CDH11 KCNC3 TIMM9 KCNS1 AQP2 ATP2B3 KLHDC1 A2ML1 NHP2 VPS54 TIGAR FILIP1 ZNF268 OBSCN SMIM29 ELP6
FLRT1 OR5H14 ALDH1A3 TRHDE SEMA3E PYCR3 PDCL2 ADAM11 WAS ANXA9 LGALS3 TLK2 CNTRL DUS4L DUS4L-BCAP29 FLNA CAND2 ARID1B ACY3 SERP1 SELENOT FAM50A PLAU MRLN RNASEL
ICE1 ZSCAN16 SPATA19 NTSR1 NPDC1 PRIMPOL PMEL CCDC120 CBLL2 VPS18 VPS45 RAB10 ARID3B AMY1A SMR3B ESRP1 WFDC12 ADAM33 DSG4 CHRNA5 ZNF407 PARK7 RHD ADAT1 MAGEB5
NFKBIL1 STYK1 ADH5 PRRT2 MS4A13 KLK14 LOC102724652 CDC123 SACK1D DMRT3 MIURF TMEM74B DUSP22 CXCL11 ACADVL ABCG5 PLCE1 MYF6 ORMDL2 MYOM2 BTF3L4 SSU72L1 ZNF233 ADIG VTA1
IL36RN ZNF706 CFAP119 FOLR3 KCTD14 GALNT15 SRSF8 PFKFB2 ZMYND12 PPCS GTF2H2C GSDMD MMAB ZNF496 RIPPLY1 CASQ1 SLC18A1 NIT1 PFDN2 RSPH10B THG1L IFNW1 METTL17 GLT6D1 CLDN5
CNST MPO ABRACL ATOH1 UGT3A2 MAGED4 EME1 MRPL41 PGAP4 FNDC7 TRIAP1 EFHD2 VILL DMTF1 STAP2 PTP4A3 FZD2 IL33R IL18R1 PRPF18 BTNL2 FTHL17 SOX6 GAL3ST3 RECK
ECM2 PLET1 DCXR NECTIN3 PGPEP1 OXR1 PPP1R37 TRIM2 ADGRE1 NCOA4 HADHA ADM OR8D4 ZSCAN25 PLA2G4E DCD ABCG8 ZNF280C DYNC1I2 PVALB UFSP2 ATP2B4 CFAP96 ZNF229 COX10
DAPK1 CFLAR TLE5 JPT2 PM20D1 LAIR1 SPMIP7 CDRT4 ACTG2 SUB1 NKX2-8 ZNF772 SLX1A SLX1B RNFT1-DT LAYN NUDT14 MPEG1 CARMIL3 CAPN2 OR8H1 DDX1 SLC22A7 TEX29 TSC1
TEX36 STK17B MACROH2A1 TDRD7 ANO10 SREBF2 NEK4 TNFRSF4 OR6C70 PTRH2 SPRR2E SSU72L4 SNRNP27 SEBOX CETN1 TUSC3 GXYLT1 KLK2 AHCYL2 TAF1 APRT AQP12A IPO4 RAD9B VPS29
NLRP7 CAPZA2 PADI1 ANKAR ERCC4 SLC25A19 COMMD2 KLHL41 ZNF691 PLCH2 SLC5A8 FCRLB FMO3 H2AP FBXO34 CRCP LRRC18 NYAP2 AVPR1B TENT2 NEUROD4 SPTLC1 OR1E2 ANKRD62 UBB
SLC30A9 CNN1 SCFD2 LHB MLXIPL CCDC63 CKS1B PROK2 ANKRD39 ANKRD23 NUP54 PHF20 PDYN INAFM2 CEP192 CD33 CNN2 FANCL MLF1 CEP135 KCNC1 OR10G2 SKOR1 GNRH2 ATP5F1E
LRRC46 CIRBP ASZ1 ZNF705B HRNR NKD2 TIFAB UBC AMN NRP2 PRR35 LVRN SACK1A MRPS22 OR5M3 ACD PCSK9 MNMIP1 BBIP1 LIMA1 TERF1 BBX ADHFE1 DDR2 CABP1
ZNF679 EPHA3 GEMIN2 TRAK2 PHOSPHO1 ZNF615 SPOCD1 RARB KRTAP1-1 DENR SLC13A4 MGAT4A IQCF5 CYB5R5 CLUL1 ENPEP KRTAP1-4 BCAR1 GCSAM PRKD1 FAM186A WLS NKPD1 B3GNT7 UTP15
GOLT1A MYRFL SPAG16 RGS18 PTCHD3 NMT1 ITIH4 SP8 RPL7L1 RFC5 TLR10 WHR1 EZHIP CACNA2D4 PI15 IRAG2 CSNK2A2IP RAD18 HS6ST2 TMCO2 HAPLN1 CELA2B DYM PCDHB8 THRA
ERCC5 KATNAL2 SIRPG IL17RD DNAJC5 P2RY14 GNB3 OGA SHFL GLRB ARL13A SLURP2 POLH PAICS TRAPPC14 JCHAIN OR2T6 NALF1 TMPRSS12 SELENOS OOSP2 IGFLR1 ITGA2 MDFIC OR2F1
TBC1D3 TBC1D3B TBC1D3L TBC1D3I CNTN6 MYLK4 UBIAD1 FUNDC1 SEC16B RPH3A GLMN SCOC IGSF8 ANKRD22 SMCP PIK3C3 PAQR4 ANKRD44 SINHCAF KIF2B LRRC8C ANAPC7 ZNF609 OR5B2 FYB2
ARHGEF7 PIERCE1 NAP1L3 CLK3 OR5D13 PRMT2 CCL3L3 IMPA1 ZNF728 AK2 PEX13 MS4A5 HSFY2 CXCL17 DRC1 DYTN PTPRQ OR10H5 AP4S1 IL2 FKBP2 PPP2R5A SNAI3 VARS2 ANKRA2
DPEP1 TMEM259 CHIA NCAN CENATAC FGFR1OP2 INTS13 GXYLT2 TNS1 NRG1 OR8B3 YAE1 SPINK2 PPP1R27 EMCN STK40 UROS BCCIP CYP4F22 C1QTNF8 SPAG11B DNAJB2 REELD1 AGBL5 IDH3G
TMEM217 TMEM217B RXRA TMEM126A RPL8 DEFA4 TEDC2 PSMG1 HEY2 CAMK1G PRR16 UPF3A NIPAL2 SLC30A4 ING3 ZNF558 MBD3L1 MX2 APOA2 CXCL1 RGL4 GIMD1 INTS15 SMAP2 PPP4C
DCAF1 NFASC JPH1 OR2T34 RNASE4 PYDC1 ARID3C CTAGE15 LRRTM4 SLC47A2 PLEKHO1 PIK3R4 SLC38A12 TMC1 UBA2 PLRG1 ACSM2A FBXW8 TAF13 FAM222A FXR2 H1-3 SOX15 BFSP1 DSTN
DBNDD2 NPIPB11 SLC50A1 DRC11 ACOX3 SMURF1 ZPBP ADH6 RAB3GAP2 TSLIG3A AREG LIPN ZCCHC10 DUOX2 DUOXA2 TAS2R41 SLC2A12 RNF180 SNAI1 SYTL5 CLCF1 PPL ADCK5 GCSAML PTPN6
LRG1 PRM2 EGFL7 GYPB TMCC1 RPL21 KCND1 DTWD1 FAM227B MRPL3 OR9A2 CELF3 RHOV ETNPPL HINT3 MINK1 IL11RA RINL BIRC3 CYP2C9 FOXRED1 IPO8 IRF9 SYTL1 ANXA3
HECTD2 LCN1 ZMAT2 PHC2 QARS1 HMHB1 WDR20 LHFPL3 LSAMP PDE1C OGFRL1 PGBD1 SACK1F OR8B2 OOSP1 SELENOP ZNF892 WDR24 CCDC169-SOHLH2 ADPRH SNRPF POLA1 PABPC1L ERCC8 NDUFAF2
HTR3B PPOX GLE1 WDR11 RANBP17 GNB2 ACAD10 C6orf89 IFI27 DNAI3 NEMP2 KRTAP5-11 MRPL40 SSH1
